Phenotype: mutation frequency: increased (cadmium sulfate)
Species: Saccharomyces cerevisiae S288C
Database: Saccharomyces Genome Database phenotype annotations
Parent terms: is a mutation frequency: increased

Genes whose perturbation gives this phenotype (1):
- GRX2 (dithiol glutaredoxin GRX2): null, classical genetics PMID:17996374
